# 20421987-TableS1

Organism: Homo sapiens
Source: Harmonizome dataset GeneSigDB Published Gene Signatures
Set type: PubMedID
Association: gene-PubMedID associations by PubMedID of publication reporting gene signature
Measurement: association by data aggregation

Genes (750):
A2M, ABCA3, ABCA6, ABCA8, ABI3BP, ACADL, ACADSB, ACE, ACKR1, ACKR4, ACOXL, ACSS3, ACVRL1, ADAMTS1, ADAMTS15, ADAMTS8, ADAMTS9, ADAMTSL3, ADAMTSL4, ADARB1, ADCY9, ADGRD1, ADGRE5, ADGRF5, ADGRG6,
ADGRL2, ADGRL4, ADH1B, ADIRF, ADRA1A, ADRB1, ADRB2, ADTRP, AFF3, AGER, AGTR1, AHNAK, AK1, AK4P3, AKAP12, AKAP13, ALDH2, ALDH3B1, ALKAL2, ALOX5, ALOX5AP, ANGPT1, ANGPTL1, ANKRD29, ANKRD44,
ANLN, ANO6, ANOS1, ANXA3, AOC3, AOX1, AQP1, AQP4, ARAP2, ARGLU1, ARHGAP18, ARHGAP29, ARHGAP44, ARHGAP6, ARHGEF10, ARHGEF26, ARHGEF6, ARRB1, ASF1B, ASPA, ASPM, ATAD2, ATP13A4, ATP1A2, AURKA,
AURKB, BIRC5, BMP2, BMP5, BNIP2, BTG1, BTNL9, BUB1, BUB1B, C11orf96, C14orf132, C16orf89, C1orf116, C1orf21, C1QTNF7, C5AR1, C7, CA2, CA4, CAB39L, CACNA2D2, CALCRL, CAMK2N1, CAPN3, CARD6,
CASQ2, CAT, CAV1, CAV2, CAVIN1, CAVIN2, CCBE1, CCDC141, CCDC34, CCDC68, CCDC69, CCDC85A, CCL15, CCL23, CCN5, CCNA2, CCNB1, CCNB2, CCRL2, CD300LG, CD302, CD36, CD47, CD52, CD59,
CD83, CD93, CDC20, CDC25A, CDC45, CDC6, CDCA2, CDCA3, CDCA5, CDCA7, CDCA8, CDH19, CDH5, CDK1, CDKL2, CDKN3, CDO1, CDT1, CEBPD, CELF2, CENPA, CENPE, CENPF, CENPN, CENPU,
CEP55, CFAP210, CFD, CFL2, CFLAR, CFTR, CGNL1, CHEK1, CHI3L2, CHRDL1, CITED2, CKAP2, CKS1B, CLDN18, CLDN5, CLEC14A, CLEC2B, CLEC3B, CLIC3, CLIC5, CLU, CMAHP, CNR1, CNTN6, COL11A1,
COL13A1, COL4A2, COL4A3, COL4A4, COL6A5, COL6A6, COLEC12, COX7A1, CPB2, CPED1, CPM, CREB5, CRIM1, CRTAC1, CSRNP1, CTHRC1, CX3CL1, CX3CR1, CXCL2, CXCL3, CXCR2, CYBRD1, CYP2B6, CYP4B1, CYRIA,
CYS1, CYYR1, DAB2, DAPK1, DEPDC1, DEPDC1B, DES, DIAPH2, DISP1, DKK2, DLC1, DLGAP5, DMAC2, DMD, DNAH14, DOCK11, DOCK4, DOCK9, DPYSL2, DRAM1, DSP, DST, DTL, DUOX1, DUOXA1,
DUSP1, ECE2, ECM2, ECRG4, ECT2, EDN1, EDNRA, EDNRB, EEF1A1, EFEMP1, EIF1, EIF4EBP1, ELAPOR2, EMCN, EML1, EMP1, EMP2, ENG, ENTREP1, EOGT, EPAS1, EPB41L4A, ERBB4, ERG, ESAM,
ETS1, ETS2, EXO1, EZH2, F11, F12, F8, FABP4, FAM107A, FAM13C, FAM162B, FAM184A, FAM199X, FAM20A, FANCI, FAR2, FAS, FAT3, FBLN5, FBP1, FBXO32, FCER1A, FCN1, FCN3, FEN1,
FERMT2, FGF2, FGFR4, FGR, FHDC1, FHL1, FHL5, FIBIN, FILIP1, FLI1, FMO2, FOS, FOSB, FOXF1, FOXF2, FOXM1, FRMD4B, FRY, FUT1, FZD4, GAB1, GADD45B, GALNT18, GAPDHP73, GAS6,
GATA6, GDF10, GGT1, GGTLC1, GHR, GIMAP1, GIMAP6, GIMAP8, GINS1, GINS2, GKN2, GLDN, GLIPR2, GNAQ, GOLGA1, GPD1L, GPI, GPIHBP1, GPM6A, GPM6B, GPR4, GPRC5A, GPT2, GPX3, GRAMD2A,
GREM1, GRIA1, GRK5, GSAP, GTSE1, GUCY1A1, GUCY1A2, H2BC5, H2BC9, H3-3B, HBA1, HBB, HBEGF, HECW2, HEG1, HELLS, HHIP, HIGD1B, HJURP, HLA-E, HLF, HMGB3, HMMR, HOXA5, HPGD,
HPGDS, HSD17B6, HSPA12B, HSPB8, HYAL1, ICAM2, ID4, IFT140, IFT57, IGF2BP3, IGSF10, IL18R1, IL18RAP, IL33, IL33R, IL6R, IL6ST, INMT, IRAK3, IRX2, ITGA1, ITGA8, ITIH5, ITM2A, JAM2,
JAML, JCAD, JDP2, KANK2, KANK3, KAT2B, KAZN, KCNJ15, KCNK3, KCNT2, KDM5B, KDR, KIF11, KIF14, KIF15, KIF18B, KIF20A, KIF23, KIF2C, KIF4A, KL, KLF10, KLF2, KLF4, KLF6,
KLF9, KNL1, KNTC1, KRT4, LAMA2, LAMC3, LATS2, LDB2, LDLR, LEPR, LEPROT, LHFPL6, LIFR, LILRA2, LIMCH1, LIN7A, LINC00312, LINC00472, LMCD1, LMO2, LMOD1, LONRF3, LPL, LRRC32, LRRC36,
LRRFIP1, LRRK2, LRRN4, LTBP2, LYVE1, MAD2L1, MAGI3, MAL, MAMDC2, MAOA, MAOB, MARCO, MCEMP1, MCL1, MCM10, MCM2, MCM4, MELK, MFAP4, MGLL, MIR22HG, MIR29B2, MIR30C2, MKI67, MME,
MMP12, MMP19, MMP28, MMRN2, MRC1, MS4A14, MS4A2, MS4A7, MSI2, MSN, MSR1, MSRB3, MT1M, MTARC2, MYADM, MYBL2, MYH10, MYH11, MYOCD, MYRF, NACC2, NCAPD2, NCAPG, NCAPG2, NCAPH,
NCKAP5, NDC80, NDNF, NEBL, NEDD4L, NEGR1, NEK2, NEXN, NHSL1, NIPSNAP1, NME1-NME2, NOSTRIN, NPNT, NR3C2, NTN4, NTRK3, NUF2, NUSAP1, ODAM, OGN, OIP5, OLFML1, OLR1, OMG, P2RY14,
P3H2, PAFAH1B3, PAICS, PALM2AKAP2, PALMD, PAPSS2, PAQR5, PBK, PCDH9, PCLAF, PCOLCE2, PDE5A, PDLIM2, PDLIM3, PDZD2, PEBP4, PECAM1, PFN2, PGM5, PHACTR1, PHACTR2, PIK3R5, PIMREG, PINX1, PIP5K1B,
PKNOX2, PLA2G1B, PLAC9, PLEKHH2, PLK1, PLLP, PLN, PLPP3, PLSCR4, PMP22, PNISR, PNPT1, PODXL, POLE2, POLQ, PPARG, PPAT, PPBP, PPP1R14A, PPP1R15A, PRC1, PRELP, PREX2, PRICKLE2, PRKCE,
PRKCH, PRKG1, PROS1, PRSS23, PSAT1, PTPN21, PTPRB, PTPRG, PTPRM, PTTG1, QKI, RAB11FIP1, RACGAP1, RAD51, RAD51AP1, RAD54L, RAI2, RALGAPA2, RAMP2, RAMP3, RAPGEF4, RAPGEF5, RASAL2, RASGRF1, RASSF2,
RBMS3, RECK, REEP5, REPS2, RERG, RETN, RFC4, RFTN1, RFX2, RGCC, RGS13, RHOB, RHOJ, RMDN2, RMI2, RNASE4, RNASEH2A, RNF125, RNU1-1, ROBO2, ROBO4, ROR1, RPS6KA2, RRAD, RRAS,
RRM2, RTKN2, S100A10, S1PR1, SAMD4A, SAMD9L, SAP18, SAPCD2, SASH1, SCARA5, SCEL, SCN1A, SCN4B, SCN7A, SELENBP1, SELENOI, SELENOP, SELP, SEMA3G, SEMA5A, SEMA6A, SERTM1, SFTA1P, SFTPC, SFTPD,
SFXN1, SGCG, SGMS2, SH2B3, SH2D3C, SH3BP5, SH3D19, SH3GL3, SHE, SHROOM4, SLC11A1, SLC14A1, SLC15A2, SLC1A1, SLC22A4, SLC26A9, SLC2A1, SLC39A8, SLC46A2, SLC6A4, SLCO2A1, SLIT2, SLK, SMAD6, SMAD7,
SMURF2, SNX25, SORBS1, SORBS2, SORD, SOX17, SOX7, SPAG5, SPARCL1, SPATA18, SPATA6, SPATS2, SPIDR, SPOCK2, SPP1, SPRY4, SPTBN1, SRD5A1, SRPX, STIL, STIMATE, STOM, STX11, STXBP6, SUSD2,
SYNE1, SYNE3, SYNPO2, TACC1, TAL1, TBX2, TBX3, TBX5, TCF21, TEK, TFPI, TGFBR2, TGFBR3, THBD, TIE1, TIMELESS, TIMP3, TK1, TLNRD1, TLR4, TMEM100, TMEM108, TMEM139, TMEM204, TMEM243,
TMEM273, TMEM47, TMPO, TMPRSS2, TNNC1, TNPO1, TNS1, TNXA, TOP2A, TOP6BL, TOX2, TPD52, TPPP, TPX2, TRIP13, TROAP, TRPV2, TTC28, TTK, TXNL1, TYMS, TYRP1, UBE2C, UBE2I, UBE2T,
UCK2, UHRF1, UPK3B, USP53, UTRN, VAPA, VEGFD, VEPH1, VGLL3, VIM, VIPR1, VSIG4, VWF, WFDC1, WIF1, WWC2, ZBED2, ZBTB16, ZEB2, ZFAND5, ZFP36, ZFPM2, ZNF385B, ZWILCH, ZWINT

Study: PMID:20421987
Link: http://genesigdb.org/genesigdb/signaturedetail.jsp?signatureId=20421987-TableS1
